Organism: Mus musculus
Source: Mouse Genome Informatics, Mammalian Phenotype annotations of single-gene genotypes

Genes whose perturbation gives this phenotype (1):
- Wnt9b (WNT family member 9B): Wnt9b<tm1.1Amc>/Wnt9b<tm1.1Amc> PMID:16054034

Phenotype: oviduct hypoplasia
decrease in the number of normal cells in normal arrangement in the oviduct, typically resulting in decreased size
Identifier: MP:0003576
Synonyms: fallopian tube hypoplasia; hypoplastic oviduct; rudimentary fallopian tubes; rudimentary oviduct; rudimentary salpinges; rudimentary salpinx
Parent terms: is a small oviduct
